regulation of response to ethanol (GO:1901416)
Drosophila melanogaster, FlyEnrichr library GO Biological Process GeneRIF Predicted zscore

Set type: genes predicted for the term from their co-expression with genes already linked to it

Genes (103):
jeb, Lgr1, rut, miple1, Rbp, sr, spen, rno, inaE, Afti, Eip93F, Ae2, Ten-a, mGluR, CHES-1-like, Dop1R1, Sxl, mask, dnc, CaMKII, MCU, Lrrk, mahe, dlg1, rdgB,
Nlg3, BicD, Dlip3, Sema1a, Suv3, Tob, Mef2, g, pum, sbr, Topors, Galphao, Lrp4, PDZ-GEF, fwd, wdb, Kap3, Pur-alpha, mei-P26, gish, Hs3st-A, Pten, Rbfox1, Octalpha2R, Appl,
pre-mod(mdg4)-AD, skd, Nlg2, Jarid2, sra, 14-3-3zeta, Schip1, nej, sNPF, Kdm4B, chn, 5-HT1A, Mctp, lilli, Sirt1, Eip75B, Plc21C, jvl, toy, Crtc, Pde6, Gug, 2mit, AGO1, CASK,
Tlk, krz, Unr, Oamb, LpR1, chif, Nf1, pHCl-1, ey, Dap160, Atg1, RhoGEF3, Gfrl, Shal, eIF4EHP, Pp1alpha-96A, Snap25, E(bx), RhoGAPp190, tow, Pka-C1, fuss, Lis-1, cmpy, Lar,
S6KL, Dop1R2, Pc
